porencephaly
Homo sapiens, Harmonizome dataset HPO Gene-Disease Associations

NT MGI. (Human Disease Ontology, DOID_0060263)

Link: http://compbio.charite.de/hpoweb/showterm?id=HP:0002132
Set type: phenotype
Association: gene-phenotype associations by mapping disease genes to disease phenotypes
Measurement: association by data aggregation

Genes (21):
ADAR IFIH1 DOCK6 EMX2 EOGT KRAS NOTCH1 RNASEH2C SIX3 RNASEH2B HRAS TREX1 RNASEH2A COL4A1 SHH OFD1 COL4A2 ARHGAP31 RBPJ TCTN3 SAMHD1
